Gene set: West Nile virus infection
Species: Homo sapiens
Database: Enrichr library BioPlanet 2019
Set type: genes taking part in a curated pathway
Resource: https://tripod.nih.gov/bioplanet/

Genes (9):
- APAF1 (apoptotic peptidase activating factor 1)
- CASP3 (caspase 3)
- CASP6 (caspase 6)
- CASP7 (caspase 7)
- CASP9 (caspase 9)
- CYCS (cytochrome c, somatic)
- EEF1A1 (eukaryotic translation elongation factor 1 alpha 1)
- TIA1 (TIA1 cytotoxic granule associated RNA binding protein)
- TIAL1 (TIA1 cytotoxic granule associated RNA binding protein like 1)
